Organism: Gallus gallus
Source: Gene Ontology annotations
Aspect: molecular function
Evidence codes: IBA biological aspect of ancestor; IEA electronic annotation; IMP mutant phenotype

Genes annotated directly (6):
- A0A8V0ZUU8: enables, IEA
- LDB3 (LIM domain binding 3): enables, IBA; IEA
- MYPN (myopalladin): enables, IEA
- NRAP (nebulin-related anchoring protein): enables, IEA
- PKD2L1 (polycystin 2 like 1, transient receptor potential cation channel): enables, IBA; IEA
- VCL (vinculin): enables, IMP PMID:19166831

Genes annotated directly: enables, IBA (4):
- PDLIM4 (PDZ and LIM domain 4)
- PDLIM7 (PDZ and LIM domain 7)
- PDLIM5 (PDZ and LIM domain 5)
- PDLIM3 (PDZ and LIM domain 3)

GO term: muscle alpha-actinin binding
Binding to muscle isoforms of actinin. Muscle alpha-actinin isoforms are found in skeletal and cardiac muscle and are localized to the Z-disc.
Identifier: GO:0051371
Parent terms: is a alpha-actinin binding
